Organism: Homo sapiens
Source: Harmonizome dataset Reactome Pathways 2024
Set type: pathway
Association: protein-pathway associations from curated pathways
Measurement: association by literature curation

Genes (24):
- HLA-DRA (major histocompatibility complex, class II, DR alpha)
- CD3E (CD3 epsilon subunit of T-cell receptor complex)
- CSK (C-terminal Src kinase)
- HLA-DRB3 (major histocompatibility complex, class II, DR beta 3)
- HLA-DPA1 (major histocompatibility complex, class II, DP alpha 1)
- CD4 (CD4 molecule)
- PTPN6 (protein tyrosine phosphatase non-receptor type 6)
- HLA-DPB1 (major histocompatibility complex, class II, DP beta 1)
- CD3G (CD3 gamma subunit of T-cell receptor complex)
- HLA-DQB2 (major histocompatibility complex, class II, DQ beta 2)
- HLA-DQA1 (major histocompatibility complex, class II, DQ alpha 1)
- PDCD1 (programmed cell death 1)
- NCOR2 (nuclear receptor corepressor 2)
- CD274 (CD274 molecule)
- HLA-DRB5 (major histocompatibility complex, class II, DR beta 5)
- PTPN11 (protein tyrosine phosphatase non-receptor type 11)
- PDCD1LG2 (programmed cell death 1 ligand 2)
- HLA-DRB1 (major histocompatibility complex, class II, DR beta 1)
- LCK (LCK proto-oncogene, Src family tyrosine kinase)
- CD247 (CD247 molecule)
- HLA-DRB4 (major histocompatibility complex, class II, DR beta 4)
- HLA-DQB1 (major histocompatibility complex, class II, DQ beta 1)
- HLA-DQA2 (major histocompatibility complex, class II, DQ alpha 2)
- CD3D (CD3 delta subunit of T-cell receptor complex)

Gene set: PD-1 signaling
Link: https://reactome.org/PathwayBrowser/#/R-HSA-389948
